Organism: Gallus gallus
Source: Gene Ontology annotations
Aspect: cellular component
Evidence codes: IBA biological aspect of ancestor

Genes annotated directly (2):
- ATP6V0D1 (ATPase H+ transporting V0 subunit d1): part of, IBA
- ATP6V0D2 (ATPase H+ transporting V0 subunit d2): part of, IBA

GO term: plasma membrane proton-transporting V-type ATPase complex
A proton-transporting two-sector ATPase complex found in the plasma membrane.
Identifier: GO:0033181
Synonyms: plasma membrane hydrogen ion-transporting ATPase
Parent terms: is a proton-transporting V-type ATPase complex; is a plasma membrane protein complex
